# vacuole fusion, non-autophagic

Organism: Caenorhabditis elegans
Source: Gene Ontology annotations
Aspect: biological process
Evidence codes: IBA biological aspect of ancestor; NAS non-traceable author statement

The fusion of two vacuole membranes to form a single vacuole.

Genes annotated directly (7):
- vps-18 (Vacuolar protein sorting-associated protein 18 homolog): involved in, NAS PMID:24501423
- ykt-6 (synaptobrevin family protein): involved in, IBA
- vps-39 (CNH domain-containing protein;Vacuolar protein sorting-associated protein 39 homolog): involved in, NAS PMID:24501423
- vps-33.1 (Vacuolar protein sorting-associated protein 33A): involved in, NAS PMID:24501423
- vps-41 (Vacuolar protein sorting-associated protein 41 homolog): involved in, NAS PMID:24501423
- vps-16 (Vacuolar protein sorting-associated protein 16 homolog): involved in, NAS PMID:24501423; IBA
- vps-11 (Vacuolar protein sorting-associated protein 11 homolog): involved in, NAS PMID:24501423

Complexes and other annotated entities (1):
- HOPS tethering complex: involved in, NAS PMID:24501423

Identifier: GO:0042144
Synonyms: homotypic vacuole fusion; homotypic vacuole fusion (non-autophagic); homotypic vacuole fusion, non-autophagic; vacuole fusion (non-autophagic)
Parent terms: is a vacuole fusion
